ZNF233 (zinc finger protein 233)
Homo sapiens, ChEA3, ARCHS4 co-expression library

Content: the 300 genes whose expression follows the factor's most closely across public RNA-seq samples

Co-expressed genes (300):
FBXO15, INTU, CFAP69, CCDC122, LHFPL5, IRAK1BP1, FAM228B, NXNL2, ZNF471, TIGD1, CYP46A1, ADAM32, HTN1, PCDHA4, OLA1P3, KCNV1, WTIP, KIR3DX1, CCDC125, TPH2, FRK, GADL1, SPATA6L, CCDC169, TMEM212,
AKR1B15, ASPA, FAM221A, SHISA9, MCF2L2, RPAP2, FOXL2NB, POU5F2, EFCAB3, ZBTB8B, GALR1, EPPIN, ZNF670-ZNF695, EFCAB6, FGF13, ACOT11, PCDHGA8, PKD1L2, ZNF774, FSIP2, TCF23, ZNF793, TEX9, ABCA9, TMC2,
ZNF713, MIPOL1, INO80C, MYLK3, NPFFR1, HTRA4, ADAMTSL3, ASB3, CLN5, TCAF2, CCDC30, PPP5D1P, SLFN12L, ZNF891, ZSCAN30, TRAPPC3L, MPV17L, CA5A, ZNF562, SPTLC3, WDPCP, DELEC1, CCDC144A, IQCF3, U2AF2,
IGFL4, ZDHHC15, TRIM73, DYNAP, ANKLE1, ODF2L, ZNF37A, CSPG4P12, LRRC74B, SLC22A25, EYS, AP4S1, HCAR1, GTF2IP7, HYKK, GSTO2, ZNF37BP, TSLIG3C, ZNF519, OR7D2, POTEC, ATP9B, GPR137C, TTC7B, LCLAT1,
SZT2, ADGRD2, CYB5R5, NPAP1, SLC14A2, RDH16, RILPL1, ZNF382, ASTN2, LDHAL6CP, PCDHB1, TMEM182, SZRD1, FCRL5, SRD5A1, HNRNPA1P54, CCDC90B, WFDC1, KIAA1328, CFAP92, TMEM266, ANKRD20A19P, STK33, KIF6, KCNE4,
FAM227A, APH1A, ZNF829, ATP1A4, ATXN7L3, F2RL3, RGPD5, ISY1-RAB43, GLIPR1L2, CATSPERG, HELB, IZUMO2, GANAB, PATE4, EFCAB12, MOGS, MBD5, UPF1, NOS1, FAM47E, SCART1, SHC4, GRAMD4P3, BCAS4, KCNB1,
EFHC1, TFAP4, REXO1L1P, ZNF716, HDGF, NACC1, HTN3, KIAA2012, CYP27C1, RNFT2, GTF2IRD2, TMEM213, ZNF665, ZNF674, NUCB1, PDCD6IPP2, GLB1L3, TOGARAM2, PRDM5, RAB35, PLEKHD1, CAPS2, INSL6, PRPF19, DDHD1,
HNRNPL, ZNF556, MAGI2, KCTD19, MAS1, ATP10B, CHRM5, NUGGC, B4GALNT2, ZNF506, NOP9, MORN3, ACBD7, GNB1, TRAF7, TTC34, MRPS17P1, ASB4, TLCD2, ZNF431, CA5B, KLF8, LINC02210, ZNF8, PDZD7,
PAAF1, OR11A1, KCNJ5, ZNF26, MOGAT3, WDR1, LRRC59, CCDC144BP, SLC9A4, STK3, TERB1, ZNF667, RAB5C, ZNF442, CYSLTR1, PRKCSH, RANBP17, RPS6KA5, NELFB, PDE11A, GYG2P1, AMD1P4, NFE2L1, CFAP221, ORC4,
TMEM105, ZNF385C, SULT1B1, ALPK1, EIF4G1, PCBD2, MGAT4C, LRRC57, TBC1D32, HNRNPUL1, PLA2G4C, SEC61A1, CHMP4B, FBXO48, DMAC2L, ZNF675, YKT6, ZNF785, EFCAB5, OPRM1, RAB1B, SFXN2, EPB41L4A, AGO3, WHAMMP3,
ZBTB8A, SDF4, SLC26A8, EIF4H, ZNF99, CATSPERB, RAD23B, MTO1, TRAPPC2, ZNF19, ZNF568, AKT1, POLN, TCTN1, PUS7L, HINFP, PCDHA9, SLC1A6, FER1L5, PTGR2, CEP43, ARHGAP28, RPS4XP5, ZNF850, SFT2D2,
LASP1, HSD17B2, OPRD1, OTUD6A, SLC25A16, USP5, FLII, USHBP1, PXMP4, ATXN3, MYORG, SBSPON, CENPB, ACOXL, SLC35E3, PRRC2A, ASB18, SHISAL2A, GABPB2, METTL6, GK5, CATSPER2, SF3A1, C5AR2, PBX2
